quinolinic acid
Homo sapiens, DSigDB

Evidence: ChEMBL activity

Targets (6):
- BAZ2B (bromodomain adjacent to zinc finger domain 2B): Potency 6309.6 nM
- CBFB (core-binding factor subunit beta): Potency 14125.4 nM
- EHMT2 (euchromatic histone lysine methyltransferase 2): Potency 1584.9 nM; Potency 3548.1 nM
- KDM4A (lysine demethylase 4A): Potency 891.3 nM
- KDM4E (lysine demethylase 4E): Potency 1778.3 nM; Potency 1995.3 nM
- RUNX1 (RUNX family transcription factor 1): Potency 14125.4 nM
